Organism: Canis lupus familiaris
Source: Gene Ontology annotations
Aspect: biological process
Evidence codes: IBA biological aspect of ancestor; IEA electronic annotation

Genes annotated directly (1):
- FPGS (folylpolyglutamate synthase): involved in, IBA; IEA

GO term: tetrahydrofolylpolyglutamate biosynthetic process
The chemical reactions and pathways resulting in the formation of tetrahydrofolylpolyglutamate, a folate derivative comprising tetrahydrofolate attached to a chain of glutamate residues.
Identifier: GO:0046901
Synonyms: tetrahydrofolate polyglutamylation; tetrahydrofolyl-[Glu](n) biosynthesis; tetrahydrofolyl-[Glu](n) biosynthetic process; tetrahydrofolylpolyglutamate anabolism; tetrahydrofolylpolyglutamate biosynthesis; tetrahydrofolylpolyglutamate formation
Parent terms: is a folic acid-containing compound biosynthetic process; is a tetrahydrofolylpolyglutamate metabolic process
